Organism: Macaca mulatta
Source: Gene Ontology annotations
Aspect: biological process
Evidence codes: IEA electronic annotation

Genes annotated directly: involved in, IEA (4):
- KAT2B (lysine acetyltransferase 2B)
- KAT5 (lysine acetyltransferase 5)
- HNRNPU (heterogeneous nuclear ribonucleoprotein U)
- BECN1 (beclin 1)

Further genes annotated to more specific terms (1):
AURKB

GO term: positive regulation of attachment of mitotic spindle microtubules to kinetochore
Any process that activates or increases the frequency, rate or extent of attachment of spindle microtubules to kinetochore involved in mitotic sister chromatid segregation.
Identifier: GO:1902425
Synonyms: positive regulation of attachment of spindle microtubules to kinetochore involved in mitosis; positive regulation of attachment of spindle microtubules to kinetochore involved in mitotic sister chromatid segregation; positive regulation of attachment of spindle microtubules to mitotic chromosome; up regulation of attachment of spindle microtubules to kinetochore involved in mitosis; up regulation of attachment of spindle microtubules to kinetochore involved in mitotic sister chromatid segregation; up regulation of attachment of spindle microtubules to mitotic chromosome
Parent terms: is a positive regulation of attachment of spindle microtubules to kinetochore; is a regulation of attachment of mitotic spindle microtubules to kinetochore
Regulates: positively regulates attachment of mitotic spindle microtubules to kinetochore
Child terms with annotated genes: positive regulation of lateral attachment of mitotic spindle microtubules to kinetochore (1)
